OSBPL5 (Homo sapiens): relations recorded in MSigDB transcription factor motif sets

OSBPL5 has its expression controlled by FOXO1; FOXO4; MAFG.